# Gingival fibromatosis 3

Organism: Homo sapiens
Source: Enrichr library Rare Diseases AutoRIF Gene Lists
Set type: genes associated with a disease
Resource: https://amp.pharm.mssm.edu/geneshot/

Genes (52):
CACNA2D3, KCNH1, MMP1, POMC, KCNQ1, SRD5A2, ANTXR2, CYP1B1, SOS2, KCNJ2, TGFB1, PDGFRB, HGF, SOS1, CD44, OPRM1, CASP3, MMP2, ALK, KY, TAT, CTRL, ATP6V1B2, TNF, CD68,
RIOX2, TGFB3, FOXP3, CCN2, SOX10, EGF, CACNA2D1, MYC, FAM20A, KCNE2, EGFR, TGFB2, WNT5A, CD163, GAL, IL17C, SERPINH1, IL15, RASA1, PCNA, SOX9, CD4, GHRH, NF1, CSF3R,
FGG, FGFR3
